Disease: maturity-onset diabetes of the young type 13
Species: Rattus norvegicus
Database: Rat Genome Database disease ontology annotations
Description: A maturity-onset diabetes of the young that has material basis in heterozygous mutation in the KCNJ11 gene on chromosome 11p15.
Identifier: DOID:0111110
Synonyms: MODY13; MODY type 13
Parent terms: is a maturity-onset diabetes of the young
Evidence codes: ISO sequence orthology

Genes annotated directly (1):
- Kcnj11 (potassium inwardly-rectifying channel, subfamily J, member 11): ISO from OMIM; ISO from ClinVar PMID:10559219
